Persistent truncus arteriosus
Homo sapiens, Enrichr library Rare Diseases AutoRIF Gene Lists

Set type: genes associated with a disease
Resource: https://amp.pharm.mssm.edu/geneshot/

Genes (137):
- ACTA2 (actin alpha 2, smooth muscle)
- ACVR1 (activin A receptor type 1)
- ADO (2-aminoethanethiol dioxygenase)
- ARC (activity regulated cytoskeleton associated protein)
- ARID1A (AT-rich interaction domain 1A)
- ATM (ATM serine/threonine kinase)
- AVP (arginine vasopressin)
- BAD (BCL2 associated agonist of cell death)
- BCR (BCR activator of RhoGEF and GTPase)
- BMP10 (bone morphogenetic protein 10)
- BMP2 (bone morphogenetic protein 2)
- BMP4 (bone morphogenetic protein 4)
- BMP5 (bone morphogenetic protein 5)
- BMP7 (bone morphogenetic protein 7)
- BMPR1A (bone morphogenetic protein receptor type 1A)
- BMPR2 (bone morphogenetic protein receptor type 2)
- BOLL (boule RNA binding protein)
- CA2 (carbonic anhydrase 2)
- CASP3 (caspase 3)
- CASP8 (caspase 8)
- CCND1 (cyclin D1)
- CCND3 (cyclin D3)
- CDC42 (cell division cycle 42)
- CDKN1A (cyclin dependent kinase inhibitor 1A)
- CDKN1B (cyclin dependent kinase inhibitor 1B)
- CHAT (choline O-acetyltransferase)
- CHRD (chordin)
- CITED2 (Cbp/p300 interacting transactivator with ED-rich tail 2)
- CR1 (complement C3b/C4b receptor 1 (Knops blood group))
- CREBBP (CREB binding lysine acetyltransferase)
- CRK (CRK proto-oncogene, adaptor protein)
- DDIT3 (DNA damage inducible transcript 3)
- DGCR8 (DGCR8 microprocessor complex subunit)
- DLG1 (discs large MAGUK scaffold protein 1)
- EBP (EBP cholestenol delta-isomerase)
- EGF (epidermal growth factor)
- EP300 (EP300 lysine acetyltransferase)
- ERBB3 (erb-b2 receptor tyrosine kinase 3)
- ERN1 (endoplasmic reticulum to nucleus signaling 1)
- FGF10 (fibroblast growth factor 10)
- FGF8 (fibroblast growth factor 8)
- FOXC2 (forkhead box C2)
- FOXD3 (forkhead box D3)
- GATA3 (GATA binding protein 3)
- GATA4 (GATA binding protein 4)
- GATA5 (GATA binding protein 5)
- GATA6 (GATA binding protein 6)
- HAND1 (heart and neural crest derivatives expressed 1)
- HAND2 (heart and neural crest derivatives expressed 2)
- HBA1 (hemoglobin subunit alpha 1)
- HIF1A (hypoxia inducible factor 1 subunit alpha)
- HIRA (histone cell cycle regulator)
- HNRNPA1 (heterogeneous nuclear ribonucleoprotein A1)
- HP (haptoglobin)
- IDS (iduronate 2-sulfatase)
- IFT88 (intraflagellar transport 88)
- ISL1 (ISL LIM homeobox 1)
- ISL2 (ISL LIM homeobox 2)
- KY (kyphoscoliosis peptidase)
- LIF (LIF interleukin 6 family cytokine)
- LPA (lipoprotein(a))
- LRP2 (LDL receptor related protein 2)
- LTBP1 (latent transforming growth factor beta binding protein 1)
- MAF (MAF bZIP transcription factor)
- MAL (mal, T cell differentiation protein (MAL blood group))
- MAP3K5 (mitogen-activated protein kinase kinase kinase 5)
- MAPK8 (mitogen-activated protein kinase 8)
- MARCO (macrophage receptor with collagenous structure)
- MEF2C (myocyte enhancer factor 2C)
- MEIS1 (Meis homeobox 1)
- MEIS2 (Meis homeobox 2)
- MESP1 (mesoderm posterior bHLH transcription factor 1)
- MSX1 (msh homeobox 1)
- MSX2 (msh homeobox 2)
- MTHFR (methylenetetrahydrofolate reductase)
- MYF5 (myogenic factor 5)
- NDST1 (N-deacetylase and N-sulfotransferase 1)
- NKX2-5 (NK2 homeobox 5)
- NKX2-6 (NK2 homeobox 6)
- NODAL (nodal growth differentiation factor)
- NRP1 (neuropilin 1)
- PAH (phenylalanine hydroxylase)
- PAX3 (paired box 3)
- PBX1 (PBX homeobox 1)
- PBX2 (PBX homeobox 2)
- PBX3 (PBX homeobox 3)
- PDGFRA (platelet derived growth factor receptor alpha)
- PDGFRB (platelet derived growth factor receptor beta)
- PGP (phosphoglycolate phosphatase)
- PITX2 (paired like homeodomain 2)
- PLXNA2 (plexin A2)
- POLE (DNA polymerase epsilon, catalytic subunit)
- PRDM1 (PR/SET domain 1)
- PRKD1 (protein kinase D1)
- PTPN11 (protein tyrosine phosphatase non-receptor type 11)
- PVR (PVR cell adhesion molecule)
- RAC1 (Rac family small GTPase 1)
- RARA (retinoic acid receptor alpha)
- RHO (rhodopsin)
- RNF213 (ring finger protein 213)
- RYR1 (ryanodine receptor 1)
- RYR2 (ryanodine receptor 2)
- RYR3 (ryanodine receptor 3)
- SARAF (store-operated calcium entry associated regulatory factor)
- SEMA3A (semaphorin 3A)
- SEMA3C (semaphorin 3C)
- SHF (Src homology 2 domain containing F)
- SHH (sonic hedgehog signaling molecule)
- SIX1 (SIX homeobox 1)
- SIX2 (SIX homeobox 2)
- SMAD1 (SMAD family member 1)
- SMAD3 (SMAD family member 3)
- SMAD4 (SMAD family member 4)
- SMAD5 (SMAD family member 5)
- SMAD9 (SMAD family member 9)
- SMYD1 (SET and MYND domain containing 1)
- SOX10 (SRY-box transcription factor 10)
- SOX4 (SRY-box transcription factor 4)
- SOX9 (SRY-box transcription factor 9)
- SRI (sorcin)
- STS (steroid sulfatase)
- TBX1 (T-box transcription factor 1)
- TBX20 (T-box transcription factor 20)
- TBX5 (T-box transcription factor 5)
- TFAP2A (transcription factor AP-2 alpha)
- TFAP2B (transcription factor AP-2 beta)
- TFAP2C (transcription factor AP-2 gamma)
- TG (thyroglobulin)
- TGFBR2 (transforming growth factor beta receptor 2)
- TPM3 (tropomyosin 3)
- TTPA (alpha tocopherol transfer protein)
- UCHL1 (ubiquitin C-terminal hydrolase L1)
- VEGFA (vascular endothelial growth factor A)
- WNT1 (Wnt family member 1)
- WNT5A (Wnt family member 5A)
- WT1 (WT1 transcription factor)
- XBP1 (X-box binding protein 1)
